GO term: beta-catenin destruction complex disassembly
Species: Rattus norvegicus
Database: Gene Ontology annotations
Description: The disaggregation of a beta-catenin destruction complex into its constituent components.
Identifier: GO:1904886
Synonyms: APC-Axin-1-beta-catenin complex disassembly; Axin-APC-beta-catenin-GSK3B complex disassembly; BDC disassembly; beta-catenin degradation complex disassembly; dissociation of beta-catenin degradation complex
Parent terms: is a protein-containing complex disassembly; part of canonical Wnt signaling pathway
Aspect: biological process
Evidence codes: ISO sequence orthology

Genes annotated directly (1):
- Smad7 (SMAD family member 7): involved in, ISO
